Organism: Homo sapiens
Source: miEAA, GO Annotations indirect mature

microRNAs (378):
hsa-miR-1179, hsa-miR-1199-5p, hsa-miR-1207-5p, hsa-miR-122-5p, hsa-miR-1224-3p, hsa-miR-1233-5p, hsa-miR-1245b-3p, hsa-miR-1249-5p, hsa-miR-1252-5p, hsa-miR-125b-5p, hsa-miR-127-5p, hsa-miR-1272, hsa-miR-1273h-3p, hsa-miR-1273h-5p, hsa-miR-1277-5p, hsa-miR-128-3p, hsa-miR-129-5p, hsa-miR-1292-3p, hsa-miR-1297, hsa-miR-1298-3p, hsa-miR-1304-5p, hsa-miR-130a-5p, hsa-miR-132-3p, hsa-miR-1321, hsa-miR-1322,
hsa-miR-142-3p, hsa-miR-146a-5p, hsa-miR-146b-5p, hsa-miR-149-3p, hsa-miR-150-5p, hsa-miR-1537-5p, hsa-miR-155-5p, hsa-miR-15b-5p, hsa-miR-16-5p, hsa-miR-181a-5p, hsa-miR-181b-5p, hsa-miR-181c-5p, hsa-miR-181d-5p, hsa-miR-1827, hsa-miR-1908-5p, hsa-miR-191-5p, hsa-miR-1913, hsa-miR-1915-5p, hsa-miR-192-3p, hsa-miR-192-5p, hsa-miR-194-5p, hsa-miR-196a-5p, hsa-miR-196b-5p, hsa-miR-197-3p, hsa-miR-1976,
hsa-miR-19a-3p, hsa-miR-19a-5p, hsa-miR-19b-1-5p, hsa-miR-19b-2-5p, hsa-miR-19b-3p, hsa-miR-204-3p, hsa-miR-205-3p, hsa-miR-205-5p, hsa-miR-2053, hsa-miR-208a-5p, hsa-miR-208b-5p, hsa-miR-21-5p, hsa-miR-211-3p, hsa-miR-2114-3p, hsa-miR-215-5p, hsa-miR-22-3p, hsa-miR-2355-3p, hsa-miR-23a-3p, hsa-miR-23b-3p, hsa-miR-23c, hsa-miR-24-3p, hsa-miR-25-3p, hsa-miR-25-5p, hsa-miR-2682-5p, hsa-miR-26a-5p,
hsa-miR-26b-5p, hsa-miR-296-3p, hsa-miR-3065-3p, hsa-miR-3065-5p, hsa-miR-30a-3p, hsa-miR-30b-3p, hsa-miR-30c-1-3p, hsa-miR-30c-2-3p, hsa-miR-30d-3p, hsa-miR-30e-3p, hsa-miR-3122, hsa-miR-3127-5p, hsa-miR-3134, hsa-miR-3140-3p, hsa-miR-3144-3p, hsa-miR-3145-5p, hsa-miR-3148, hsa-miR-3153, hsa-miR-3160-3p, hsa-miR-3161, hsa-miR-3164, hsa-miR-3166, hsa-miR-3175, hsa-miR-3183, hsa-miR-3192-5p,
hsa-miR-3194-3p, hsa-miR-3197, hsa-miR-32-5p, hsa-miR-320a-3p, hsa-miR-324-3p, hsa-miR-329-5p, hsa-miR-331-3p, hsa-miR-335-5p, hsa-miR-338-3p, hsa-miR-342-3p, hsa-miR-345-5p, hsa-miR-34a-5p, hsa-miR-34b-5p, hsa-miR-34c-5p, hsa-miR-3609, hsa-miR-363-3p, hsa-miR-3652, hsa-miR-3655, hsa-miR-365a-3p, hsa-miR-3662, hsa-miR-367-3p, hsa-miR-3671, hsa-miR-3674, hsa-miR-3689a-3p, hsa-miR-3689b-3p,
hsa-miR-3689c, hsa-miR-370-3p, hsa-miR-375-3p, hsa-miR-382-3p, hsa-miR-383-3p, hsa-miR-3909, hsa-miR-3913-5p, hsa-miR-3918, hsa-miR-3925-5p, hsa-miR-3929, hsa-miR-3937, hsa-miR-412-3p, hsa-miR-421, hsa-miR-4252, hsa-miR-4268, hsa-miR-4270, hsa-miR-4279, hsa-miR-4284, hsa-miR-4293, hsa-miR-4312, hsa-miR-4313, hsa-miR-4314, hsa-miR-4327, hsa-miR-4430, hsa-miR-4432,
hsa-miR-4434, hsa-miR-4441, hsa-miR-4448, hsa-miR-4457, hsa-miR-4462, hsa-miR-4464, hsa-miR-4465, hsa-miR-4478, hsa-miR-4480, hsa-miR-4487, hsa-miR-4494, hsa-miR-449a, hsa-miR-449b-5p, hsa-miR-449c-5p, hsa-miR-4505, hsa-miR-450a-1-3p, hsa-miR-4510, hsa-miR-4512, hsa-miR-4514, hsa-miR-4516, hsa-miR-4522, hsa-miR-4524b-3p, hsa-miR-4528, hsa-miR-4530, hsa-miR-4534,
hsa-miR-455-3p, hsa-miR-4646-5p, hsa-miR-4649-3p, hsa-miR-4662a-3p, hsa-miR-4662a-5p, hsa-miR-4668-5p, hsa-miR-4692, hsa-miR-4695-5p, hsa-miR-4699-3p, hsa-miR-4714-5p, hsa-miR-4718, hsa-miR-4722-3p, hsa-miR-4722-5p, hsa-miR-4723-3p, hsa-miR-4723-5p, hsa-miR-4728-5p, hsa-miR-4739, hsa-miR-4748, hsa-miR-4756-5p, hsa-miR-4763-3p, hsa-miR-4771, hsa-miR-4786-3p, hsa-miR-4793-3p, hsa-miR-4795-3p, hsa-miR-485-5p,
hsa-miR-494-3p, hsa-miR-4999-5p, hsa-miR-499a-5p, hsa-miR-499b-5p, hsa-miR-500b-3p, hsa-miR-5011-5p, hsa-miR-502-5p, hsa-miR-5088-3p, hsa-miR-5089-5p, hsa-miR-510-3p, hsa-miR-515-5p, hsa-miR-5193, hsa-miR-5196-3p, hsa-miR-5197-3p, hsa-miR-5197-5p, hsa-miR-519d-5p, hsa-miR-519e-5p, hsa-miR-548a-5p, hsa-miR-548ab, hsa-miR-548ac, hsa-miR-548ad-5p, hsa-miR-548ae-5p, hsa-miR-548ah-5p, hsa-miR-548ak, hsa-miR-548am-5p,
hsa-miR-548an, hsa-miR-548ap-5p, hsa-miR-548aq-5p, hsa-miR-548ar-5p, hsa-miR-548as-5p, hsa-miR-548au-5p, hsa-miR-548ay-5p, hsa-miR-548az-5p, hsa-miR-548b-5p, hsa-miR-548bb-3p, hsa-miR-548bb-5p, hsa-miR-548c-5p, hsa-miR-548d-3p, hsa-miR-548d-5p, hsa-miR-548h-3p, hsa-miR-548h-5p, hsa-miR-548i, hsa-miR-548j-5p, hsa-miR-548n, hsa-miR-548o-5p, hsa-miR-548t-5p, hsa-miR-548w, hsa-miR-548y, hsa-miR-548z, hsa-miR-555,
hsa-miR-558, hsa-miR-5584-5p, hsa-miR-5586-5p, hsa-miR-559, hsa-miR-5683, hsa-miR-569, hsa-miR-5691, hsa-miR-5698, hsa-miR-5703, hsa-miR-5787, hsa-miR-592, hsa-miR-596, hsa-miR-597-5p, hsa-miR-602, hsa-miR-607, hsa-miR-6077, hsa-miR-6127, hsa-miR-6129, hsa-miR-6130, hsa-miR-6132, hsa-miR-6133, hsa-miR-619-5p, hsa-miR-624-3p, hsa-miR-633, hsa-miR-634,
hsa-miR-6499-3p, hsa-miR-6504-3p, hsa-miR-6506-5p, hsa-miR-6507-5p, hsa-miR-6513-3p, hsa-miR-6513-5p, hsa-miR-6516-5p, hsa-miR-660-3p, hsa-miR-663a, hsa-miR-665, hsa-miR-6727-3p, hsa-miR-6730-5p, hsa-miR-6731-5p, hsa-miR-6733-5p, hsa-miR-6739-5p, hsa-miR-6740-3p, hsa-miR-6746-5p, hsa-miR-6747-3p, hsa-miR-6749-3p, hsa-miR-6751-3p, hsa-miR-6752-3p, hsa-miR-6754-3p, hsa-miR-6754-5p, hsa-miR-6757-5p, hsa-miR-676-3p,
hsa-miR-6760-5p, hsa-miR-6765-5p, hsa-miR-6767-3p, hsa-miR-6769b-3p, hsa-miR-6770-5p, hsa-miR-6771-3p, hsa-miR-6771-5p, hsa-miR-6772-3p, hsa-miR-6776-5p, hsa-miR-6778-3p, hsa-miR-6778-5p, hsa-miR-6779-5p, hsa-miR-6780a-5p, hsa-miR-6783-5p, hsa-miR-6784-5p, hsa-miR-6785-5p, hsa-miR-6787-3p, hsa-miR-6787-5p, hsa-miR-6788-5p, hsa-miR-6797-5p, hsa-miR-6798-5p, hsa-miR-6799-5p, hsa-miR-6802-3p, hsa-miR-6805-3p, hsa-miR-6807-5p,
hsa-miR-6809-5p, hsa-miR-6814-5p, hsa-miR-6820-3p, hsa-miR-6823-3p, hsa-miR-6830-5p, hsa-miR-6836-5p, hsa-miR-6837-3p, hsa-miR-6840-3p, hsa-miR-6841-3p, hsa-miR-6842-3p, hsa-miR-6845-3p, hsa-miR-6849-3p, hsa-miR-6852-3p, hsa-miR-6861-5p, hsa-miR-6870-5p, hsa-miR-6878-5p, hsa-miR-6879-3p, hsa-miR-6883-5p, hsa-miR-6884-5p, hsa-miR-6885-3p, hsa-miR-6893-3p, hsa-miR-6895-5p, hsa-miR-7106-5p, hsa-miR-711, hsa-miR-7110-3p,
hsa-miR-7111-3p, hsa-miR-7111-5p, hsa-miR-7113-3p, hsa-miR-7113-5p, hsa-miR-7151-3p, hsa-miR-7153-5p, hsa-miR-7159-5p, hsa-miR-7160-5p, hsa-miR-744-5p, hsa-miR-765, hsa-miR-7703, hsa-miR-7843-3p, hsa-miR-7849-3p, hsa-miR-7977, hsa-miR-802, hsa-miR-8055, hsa-miR-8062, hsa-miR-8063, hsa-miR-8082, hsa-miR-8085, hsa-miR-8087, hsa-miR-873-5p, hsa-miR-887-5p, hsa-miR-889-3p, hsa-miR-889-5p,
hsa-miR-892c-5p, hsa-miR-92a-3p, hsa-miR-92b-3p

microRNA set: acrosomal vesicle (GO:0001669)
